GO term: mitochondrial RNA 5'-end processing
Species: Sus scrofa
Database: Gene Ontology annotations
Description: Any process involved in forming the mature 5' end of an RNA molecule transcribed from a mitochondrial genome; occurs in the mitochondrion.
Identifier: GO:0000964
Parent terms: is a mitochondrial RNA processing; is a RNA 5'-end processing
Child terms with annotated genes: mitochondrial tRNA 5'-end processing (3)
Aspect: biological process
Evidence codes: IEA electronic annotation

Genes annotated directly (2):
- PNPT1 (polyribonucleotide nucleotidyltransferase 1): involved in, IEA
- TRMT10C (tRNA methyltransferase 10C, mitochondrial RNase P subunit): involved in, IEA

Further genes annotated to more specific terms (2):
HSD17B10, PRORP
